# t cell migration

Organism: Homo sapiens
Source: Harmonizome dataset GO Biological Process Annotations
Set type: biological process
Association: gene-biological process associations from curated gene annotations
Measurement: association by literature curation

The movement of a T cell within or between different tissues and organs of the body. (Gene Ontology, GO_0072678)

Genes (16):
CCL2, CCL3, CCR2, CXCL10, CXCL11, CXCL16, CXCL9, CXCR3, GPR15, ITGA4, ITGB7, MYO1G, PIK3CD, PIK3CG, S1PR1, ZAP70

Link: http://amigo.geneontology.org/amigo/term/GO:0072678
